Disease: multiple epiphyseal dysplasia 2
Species: Rattus norvegicus
Database: Rat Genome Database disease ontology annotations
Description: A multiple epiphyseal dysplasia due to collagen 9 anomaly that has material basis in heterozygous mutation in the COL9A2 gene on chromosome 1p34.
Identifier: DOID:0070298
Synonyms: EDM2
Parent terms: is a autosomal dominant disease; is a multiple epiphyseal dysplasia due to collagen 9 anomaly
Evidence codes: ISO sequence orthology

Genes annotated directly (1):
- Col9a2 (collagen type IX alpha 2 chain): ISO from CTD; ISO from OMIM; ISO from ClinVar PMID:10364514
